Organism: Mus musculus
Source: Gene Ontology annotations
Aspect: biological process
Evidence codes: IMP mutant phenotype

Genes annotated directly (1):
- Chrnb2 (cholinergic receptor nicotinic beta 2 subunit): acts upstream of or within, IMP (results in development of lateral geniculate nucleus) PMID:12097474

GO term: lateral geniculate nucleus development
The progression of the lateral geniculate nucleus over time from its initial formation until its mature state. The lateral geniculate nucleus is the primary processor of visual information received from the retina.
Identifier: GO:0021771
Synonyms: LGN development
Parent terms: is a neural nucleus development; part of thalamus development
